Organism: Saccharomyces cerevisiae
Source: YeastCyc, ConsensusPathDB

Genes (7):
- TRX3 (Trx3p)
- RNR1 (ribonucleotide-diphosphate reductase subunit RNR1)
- YNK1 (nucleoside diphosphate kinase)
- TRX1 (thioredoxin TRX1)
- RNR2 (ribonucleotide-diphosphate reductase subunit RNR2)
- TRX2 (thioredoxin TRX2)
- RNR4 (ribonucleotide-diphosphate reductase subunit RNR4)

Pathway: adenosine deoxyribonucleotides de novo biosynthesis I
